# ISG15-specific peptidase activity (GO:0019785)

Organism: Homo sapiens
Source: miEAA, GO Annotations indirect mature

microRNAs (4):
- hsa-miR-26b-5p
- hsa-miR-215-5p
- hsa-miR-221-3p
- hsa-miR-192-5p
